nucleotide-sugar metabolic process
Candida albicans SC5314, Gene Ontology annotations

The cellular chemical reactions and pathways involving nucleotide-sugars, any nucleotide-carbohydrate in which the distal phosphoric residue of a nucleoside 5'-diphosphate is in glycosidic linkage with a monosaccharide or monosaccharide derivative.

Identifier: GO:0009225
Synonyms: nucleotide-sugar metabolism
Parent terms: is a nucleoside phosphate metabolic process; is a carbohydrate derivative metabolic process
Child terms with annotated genes: UDP-alpha-D-glucose metabolic process (1); UDP-N-acetylglucosamine metabolic process (4); nucleotide-sugar biosynthetic process (9); GDP-mannose metabolic process (3); UDP-D-galactose metabolic process (2)
Aspect: biological process
Evidence codes: IC inferred by curator; IEA electronic annotation

Genes annotated directly (1):
- GAL102 (Gal102p): acts upstream of or within, IC PMID:22114559; IEA

Further genes annotated to more specific terms (10):
- GFA1 (glutamine--fructose-6-phosphate transaminase (isomerizing))
- AGM1 (phosphoacetylglucosamine mutase)
- GNA1 (glucosamine 6-phosphate N-acetyltransferase)
- PMM1 (phosphomannomutase)
- UGP1 (UTP glucose-1-phosphate uridylyltransferase)
- GAL10 (bifunctional UDP-glucose 4-epimerase/aldose 1-epimerase)
- PMI1 (mannose-6-phosphate isomerase)
- UAP1 (UDP-N-acetylglucosamine diphosphorylase)
- SRB1 (mannose-1-phosphate guanylyltransferase)
- GAL7 (UDP-glucose:hexose-1-phosphate uridylyltransferase)
